Organism: Sus scrofa
Source: Gene Ontology annotations
Aspect: biological process
Evidence codes: IEA electronic annotation

Genes annotated directly (1):
- TMED10 (transmembrane p24 trafficking protein 10): involved in, IEA

GO term: cytosol to ERGIC protein transport
The directed movement of proteins from the cystosol to the endoplasmic reticulum-Golgi intermediate compartment (ERGIC).
Identifier: GO:0106273
Parent terms: is a protein transport
